mitochondrial envelope (GO:0005740)
Caenorhabditis elegans, WormEnrichr library GO Cellular Component AutoRIF

Set type: genes linked to the term through PubMed papers that mention both

Genes (21):
- anc-1 (Calponin-homology (CH) domain-containing protein;KASH domain-containing protein;Nuclear anchorage protein 1)
- apa-2 (AP-2 complex subunit alpha)
- ced-9 (Apoptosis regulator ced-9)
- cyp-33E1 (CYtochrome P450 family)
- dao-5 (Nucleolar protein dao-5)
- dyn-1 (Dynamin)
- egl-1 (Programmed cell death activator egl-1)
- erm-1 (Moesin/ezrin/radixin homolog 1)
- htp-1 (HORMA domain-containing protein)
- let-413 (PDZ domain-containing protein;Protein Scribble homolog let-413)
- pas-7 (Proteasome subunit alpha type-3)
- plk-2 (Serine/threonine-protein kinase plk-2)
- rme-1 (Dynamin-type G domain-containing protein)
- sax-7 (Fibronectin type-III domain-containing protein;Neuroglian)
- snb-1 (Synaptobrevin-1)
- spd-3 (Spindle defective protein 3)
- sqv-8 (Galactosylgalactosylxylosylprotein 3-beta-glucuronosyltransferase sqv-8)
- sun-1 (Sun domain-containing protein 1)
- unc-10 (Rab-3-interacting molecule unc-10)
- unc-84 (Nuclear migration and anchoring protein unc-84)
- ykt-6 (synaptobrevin family protein)
